Organism: Homo sapiens
Source: UniBind robust binding sites (part 1 of 6)
Method: ChIP-seq peaks with a well-placed motif match, within 1000 bases of a transcription start site; from most of the collection's experiments

Genes with a site, most supported first (14894):
ENSG00000225880, LINC01128, ENSG00000230021, ISG15, AL645608.1, MRPL20, ATAD3A, CDK11A, ENSG00000227775, NADK, AL590822.1, SKI, ENSG00000238164, TNFRSF14, ENSG00000289610, C1orf174, LINC01134, KCNAB2, RPL22, ACOT7, RERE, GPR157, H6PD, SPSB1, UBE4B,
KIF1B, PGD, ENSG00000215785, MTOR, MAD2L2, AGTRAP, PLOD1, MFN2, AL096840.2, SPEN, SPEN-AS1, SZRD1, RNU1-1, AL137802.2, ENSG00000285853, CROCCP2, RNU1-2, BX284668.6, ENSG00000290122, ARHGEF10L, UBR4, EMC1-AS1, ENSG00000158747, MICOS10, MICOS10-DT,
ENSG00000270136, TMCO4, OTUD3, UBXN10, HP1BP3, EIF4G3, USP48, CDC42, KDM1A, TEX46, ZNF436, ZNF436-AS1, ASAP3, LYPLA2, CNR2, PNRC2, RCAN3, MIR4425, SYF2, AL031432.4, MTFR1L, AL020996.1, PAQR7, PAFAH2, CEP85,
DHDDS, RPS6KA1, ARID1A, ENSG00000290006, PIGV, WDTC1, ENSG00000224311, WASF2, LOC105376892, IFI6, EYA3, DNAJC8, MED18, PHACTR4, RCC1, TRNAU1AP, GMEB1, SRSF4, ENSG00000284543, HDAC1, S100PBP, YARS1, RNF19B, AK2, ZMYM6,
ZMYM1, ENSG00000271741, CLSPN, AGO4, AGO1, EVA1B, MTF1, ENSG00000230955, SF3A3, AKIRIN1, MACF1, PPT1, FOXJ3, ZMYND12, PPCS, YBX1, ENSG00000285728, ZNF691, ZNF691-DT, ELOVL1, ENSG00000288772, MED8, SZT2, ST3GAL3, ENSG00000236200,
RNU5D-1, KIF2C, DYNLT4, BTBD19, ENSG00000290041, LINC01144, MUTYH, PRDX1, KLHL27, MAST2, LRRC41, UQCRH, MOB3C, CMPK1, CC2D1B, AL513218.2, SCP2, MAGOH, MAGOH-DT, TCEANC2, TMEM59, MIR4781, USP24, LOC101926907, ENSG00000237352,
NFIA-AS1, TM2D1, ALG6, PGM1, LEPR, LEPROT, MIER1, RABGGTB, SNORD45C, ENSG00000289881, BCL10, ENSG00000223653, ZNF326, ENSG00000228175, ZNF644, EVI5, MTF2, BCAR3, ENSG00000224093, MIR760, AL049796.1, DNTTIP2, GCLM, CDC14A, DPH5,
DPH5-DT, AL359258.2, STXBP3, GNAI3, ENSG00000290117, AMPD2, AL450468.1, AL450468.2, AHCYL1, KCNC4, KCNC4-DT, LAMTOR5, LAMTOR5-AS1, LRIF1, AL360270.3, CEPT1, DRAM2, CHI3L2, DENND2D, INKA2, INKA2-AS1, DDX20, LOC101928718, WNT2B, PHTF1,
DCLRE1B, AP4B1, SIKE1, TTF2, CD101-AS1, RNVU1-19, AC253572.2, POLR3GL, ANKRD34A, HJV, LOC124904613, NBPF12, RNVU1-21, MIR5087, RNVU1-27, ENSG00000286185, NOTCH2NLC, OTUD7B, ANP32E, ADAMTSL4, MIR4257, SETDB1, MINDY1, GABPB2, ZNF687,
ZNF687-AS1, SNX27, S100A9, S100A6, S100A5, S100A2, ILF2, DENND4B, ENSG00000289935, SLC39A1, CREB3L4, HAX1, ATP8B2, UBE2Q1, ADAR, SHC1, CKS1B, ENSG00000289103, EFNA4, EFNA4-EFNA3, GBA1, SCAMP3, CLK2, RXFP4, MEX3A,
LMNA, SLC25A44, MIR9-1HG, BCAN-AS2, ENSG00000279430, TAGLN2, COPA, NCSTN, DEDD, B4GALT3, NDUFS2, ENSG00000289141, AL592295.4, AL592295.5, AL831711.1, ATF6, ATF6-DT, TMCO1, UCK2, TADA1, ATP1B1, ENSG00000289466, SLC19A2, Z99572.1, SCYL3,
PRRC2C, VAMP4, METTL13, TNFSF4, PRDX6, PRDX6-AS1, DARS2, CENPL, ZBTB37, GAS5, CACYBP, LOC105371622, MRPS14, Y_RNA, FAM20B, TOR3A, SOAT1, AXDND1, TOR1AIP1, AL353708.3, QSOX1, MR1, LAMC1, NIBAN1, RNF2,
IVNS1ABP, TPR, ODR4, KIF21B, AL358473.1, CSRP1, TIMM17A, UBE2T, PPP1R12B, ENSG00000214796, ENSG00000234761, ENSG00000290909, ENSG00000288925, ZC3H11A, ZBED6, SNRPE, REN, MDM4, RASSF5, CD46, HHAT, RCOR3, NEK2, NEK2-DT, LPGAT1,
LPGAT1-AS1, LINC02608, PPP2R5A, PACC1, NSL1, TATDN3, CENPF, ENSG00000227925, FBXO28, SDE2, ENSG00000289341, H3-3A, ENSG00000275406, PARP1, PSEN2, GALNT2, DISC1, COA6, COA6-AS1, ENSG00000258082, ARID4B, GGPS1, TBCE, B3GALNT2, ERO1B,
LGALS8, ADSS2, COX20, BX323046.2, HNRNPU, ZNF669, ENSG00000286747, LARP4B, AL355303.1, TASOR2, GDI2, FBH1, ANKRD16, LINC02649, DHTKD1, SEC61A2, CDC123, NUDT5, OPTN, CCDC3, ENSG00000289266, DCLRE1C, MEIG1, MINDY3, PTER,
MSRB2, ENSG00000286924, ARHGAP21, APBB1IP, WAC, ENSG00000254635, MAP3K8, LOC105376479, ARHGAP12, ITGB1-DT, HNRNPF, ENSG00000230555, AL450326.3, MAPK8, LOC105378305, RHOBTB1, LOC107984236, NRBF2, JMJD1C, SIRT1, SLC25A16, CCAR1, VPS26A, HK1, SAR1A,
NUDT13, MRPS16, ENSG00000227540, SEC24C, LOC124902453, NDST2, KAT6B, ZNF503, ZNF503-AS2, AC010997.3, ZCCHC24, PRXL2A, TSPAN14, CCSER2, PTEN, STAMBPL1, FAS, ACTA2, PCGF5, KIF11, HHEX, FRA10AC1, CCNJ, PIK3AP1, ZDHHC16,
EXOSC1, ZFYVE27, OLMALINC, ENSG00000289301, SEMA4G, SFXN3, KAZALD1, KAZALD1-DT, BTRC, OGA, KCNIP2-AS1, GBF1, BORCS7, ENSG00000270316, AL358790.1, NT5C2, TAF5, SLK, ENSG00000289744, LOC102724351, GSTO1, ITPRIP, PDCD4, ENSG00000203497, ACSL5,
ENSG00000233547, NHLRC2, DCLRE1A, ABLIM1, EIF3A, ENSG00000289126, SFXN4, MCMBP, EEF1AKMT2, ENSG00000258539, BCCIP, UROS, MTG1, CYP2E1, SIRT3, PSMD13, IFITM2, ENSG00000288681, IFITM1, IFITM3, AC136475.5, SIGIRR, RNH1, RASSF7, LMNTD2,
DEAF1, TMEM80, RPLP2, CRACR2B, CD151, TSPAN4, AC051649.1, TSSC4, SLC67A1, ZNF195, FAM86GP, NUP98, PGAP2, RHOG, ARFIP2, TIMM10B, ENSG00000283977, SYT9-AS1, PPFIBP2, EIF3F, IPO7, SWAP70, LINC02709, SBF2, AMPD3,
RNF141, IRAG1-AS1, AC124276.1, ENSG00000255400, PSMA1, ENSG00000256206, CYP2R1, UEVLD, NAV2, ENSG00000270607, QSER1, CAPRIN1, LOC101929918, CAT, RAG1, TRAF6, ENSG00000280331, LINC02716, PHF21A, ZNF408, ARHGAP1, DDB2, NR1H3, MADD, PTPMT1,
MTCH2, AGBL2, ZDHHC5, SELENOH, ENSG00000254732, LPXN, LINC02739, ENSG00000255139, OSBP, PATL1, MRPL16, VPS37C, SYT7, TUT1, ENSG00000255508, ROM1, EML3, B3GAT3, UQCC3, ZBTB3, NXF1, SPINDOC, MARK2, COX8A, ENSG00000256100,
DNAJC4, FKBP2, LOC114841035, PPP1R14B, PPP1R14B-AS1, BAD, GPR137, ESRRA, PRDX5, TRMT112, CCDC88B, RASGRP2, BATF2, CDC42EP2, TIGD3, SLC25A45, ZNRD2, ENSG00000260233, MAP3K11, SIPA1, CFL1, FOSL1, SART1, BANF1, EIF1AD,
AP006287.2, B4GAT1-DT, MRPL11, DPP3, ENSG00000255517, RBM4, SPTBN2, KDM2A, RAD9A, TBC1D10C, RPS6KB2, NDUFV1, NDUFV1-DT, NUDT8, CHKA, ENSG00000255236, KMT5B, PPP6R3, RNF121, XNDC1N, XNDC1N-ZNF705EP-ALG1L9P, NUMA1, LRRC51, LRTOMT, ARAP1,
FCHSD2, P2RY6, C2CD3, PPME1, KCNE3, UVRAG, EMSY, EMSY-DT, TSKU, TSKU-AS1, GAB2, PICALM, ENSG00000254699, HIKESHI, TMEM135, CTSC, LOC101929174, MRE11, ANKRD49, ENSG00000245552, BIRC3, BIRC2, ENSG00000288833, TMEM123, MSANTD4,
CUL5, AP003307.1, NPAT, ATM, C11orf65, POGLUT3, FDX1, SIK2, CFAP68, FDXACB1, ENSG00000258529, DLAT, RBM7, C11orf71, ENSG00000255663, REXO2, SIK3, AP000936.1, SMIM35, UBE4A, ATP5MG, AP001267.1, ENSG00000285827, PHLDB1, ENSG00000255239,
RN7SL688P, UPK2, CENATAC, ENSG00000255121, HYOU1, HMBS, DPAGT1, ENSG00000289124, NLRX1, CBL, USP2-AS1, ARHGEF12, RPUSD4, SIRAL1, DCPS, TIRAP-AS1, ST3GAL4, APLP2, CCDC77, NINJ2, FBXL14, ADIPOR2, ITFG2, ITFG2-AS1, ENSG00000258325,
TIGAR, TAPBPL, NCAPD2, MRPL51, LPAR5, COPS7A, ENSG00000288814, MLF2, TPI1, U47924.3, EMG1, PHB2, ENSG00000290146, C1RL, C1RL-AS1, PEX5, AC018653.1, SLC2A14, ETV6, BORCS5, LOH12CR2, APOLD1, EPS8, STRAP, ETNK1,
ETNK1-DT, KRAS, AC022509.4, TM7SF3, STK38L, CCDC91, AC022364.1, DENND5B, ETFBKMT, FGD4, ABCD2, GXYLT1, PPHLN1, TMEM117, PLEKHA8P1, ANO6, SCAF11, ENSG00000289046, SLC38A2, SLC38A4-AS1, TMEM106C, ENSG00000279840, PFKM, CCNT1, CACNB3,
PRPF40B, NCKAP5L, BCDIN3D-AS1, RACGAP1, SMARCD1, LARP4, DIP2B, ATF1, TMT1A, ENSG00000289695, SLC11A2, LETMD1, POU6F1, SLC4A8, SPRYD3, SOAT2, SLC61A1, ESPL1, MYG1, MYG1-AS1, AAAS, PRR13, ENSG00000257379, MAP3K12, ATF7,
ATF7-NPFF, CBX5, HNRNPA1, ENSG00000289154, BLOC1S1, ENSG00000258311, CD63, CD63-AS1, DNAJC14, TMEM198B, CDK2, PMEL, AC025162.1, IKZF4, PA2G4, RPL41, MYL6B, COQ10A, STAT2, BAZ2A, ATP5F1B, SNORD59A, INHBC, GLI1, ARHGAP9,
MARS1, MBD6, DDIT3, DCTN2, ATP23, PPM1H, KICS2, ENSG00000243024, RASSF3, LLPH, LLPH-DT, CAND1, RAP1B, ENSG00000289173, MDM2, LYZ, BEST3, CNOT2, PRANCR, TSPAN8, LGR5, ZFC3H1, PHLDA1, ENSG00000257839, OSBPL8,
ENSG00000257526, AC138123.1, MRPL42, CRADD, NR2C1, VEZT, FGD6, AMDHD1, CCDC38, SLC25A3, BLTP3B, BLTP3B-DT, ACTR6, ENSG00000257489, GOLGA2P5, SCYL2, DEPDC4, CHPT1, AC010205.1, DRAM1, NUP37, PARPBP, TXNRD1, SLC41A2, ALDH1L2,
WASHC4, TCP11L2, RIC8B, ENSG00000257545, CRY1, AC078929.1, LOC124900324, SSH1, ACACB, MVK, MMAB, FAM222A, TCHP, C12orf76, ENSG00000286220, ENSG00000290863, PPTC7, HECTD4, OAS1, SLC8B1, SDSL, RBM19, ENSG00000290033, RFC5, WSB2,
VSIG10, TAOK3, PRKAB1, RAB35, RAB35-AS1, RNU4-2, SIRT4, PLA2G1B, COX6A1, ENSG00000111780, COQ5, ACADS, SPPL3, ENSG00000279001, P2RX7, KDM2B, ENSG00000286586, VPS33A, ENSG00000256861, ABCB9, CDK2AP1, SBNO1-AS1, KMT5A, RILPL2, SNRNP35,
ATP6V0A2, CCDC92, ZNF664, ENSG00000274874, ADGRD1, EP400, AC148477.4, FBRSL1, ZNF605, LOC124903064, ZNF84, ZNF84-DT, ZNF140, IFT88, LOC105370103, ZDHHC20, ENSG00000223782, RPL21, ENSG00000234772, ENSG00000275294, LNX2, ENSG00000186184, KATNAL1, LINC00426, ENSG00000289302,
B3GLCT, N4BP2L2, ENSG00000215483, WBP4, LCP1, ESD, SUCLA2, ITM2B, FNDC3A, AL161421.1, CAB39L, SETDB2, KPNA3, AL136301.1, ENSG00000233672, RNASEH2B, VPS36, DIAPH3, BORA, MZT1, TBC1D4, LMO7, LINC01038, TGDS, STK24,
ENSG00000224418, ENSG00000285448, ENSG00000280734, TM9SF2, CLYBL, TMTC4, ARGLU1, ENSG00000272274, CARS2, ING1, ARHGEF7, AL139384.2, F10-AS2, LAMP1, UPF3A, CCNB1IP1, TEP1, PNP, RNASE2, METTL17, NDRG2, HNRNPC, LOC107984643, TOX4, RAB2B,
ABHD4, AC243965.2, LRP10, PRMT5-DT, HOMEZ, PABPN1, DHRS4L2, NRL, DCAF11, RNF31, PSME2, ENSG00000259529, TINF2, ENSG00000289979, DHRS1, NOP9, SDR39U1, ENSG00000258744, SPTSSA, CFL2, BAZ1A-AS1, ENSG00000151327, PPP2R3C, PRORP, ENSG00000258790,
KLHL28, TOGARAM1, RPL36AL, MGAT2, ARF6, ENSG00000214900, ENSG00000289531, CDKL1, AL359397.1, NIN, PYGL, TMX1, GNPNAT1, GNPNAT1-DT, SOCS4, WDHD1, FBXO34, FBXO34-AS1, KTN1, KTN1-AS1, PELI2, AP5M1, EXOC5, NAA30, ARID4A,
PSMA3-AS1, PCNX4, PCNX4-DT, TRMT5, SLC38A6, WDR89, LOC105370532, ZBTB25, ZBTB1, ENSG00000258623, ACTN1, EXD2, SRSF5, MAP3K9, AC004817.3, ZFYVE1, AC005280.1, PTGR2, ENSG00000258653, COQ6, FAM161B, ABCD4, EIF2B2, ACYP1, ZC2HC1C,
TMED10, AL691403.2, ENSG00000289918, BATF, FLVCR2, IRF2BPL, AC007686.3, LINC02288, CIPC, ENSG00000259164, SPTLC2, CEP128, STON2, FOXN3, TDP1, NRDE2, ENSG00000287663, RPS6KA5, ITPK1, UBR7, GON7, BTBD7, UNC79, ASB2, SERPINA1,
ENSG00000289541, SYNE3-AS1, GLRX5, SNHG10, EVL, ENSG00000258620, LINC00523, AL118558.3, ENSG00000289482, HSP90AA1, WDR20, ANKRD9, TRAF3, TNFAIP2, ENSG00000289917, AKT1, GPR132, IGHV4-80, MTMR10, ENSG00000259720, LINC02352, KATNBL1, EMC4, AQR, ENSG00000175779,
LOC105370777, FSIP1, LOC105370941, RAD51, RAD51-AS1, GCHFR, ITPKA, MAPKBP1, MIR4310, SPTBN5, LOC105370792, HAUS2, LRRC57, ENSG00000285942, CCNDBP1, AC068724.1, LOC124903478, MAPDA, LCMT2, TUBGCP4, ZSCAN29, TP53BP1, MAP1A, SERF2, EIF3J,
EIF3J-DT, SPG11, B2M, PATL2, TRIM69, SORD2P, SHF, SQOR, GABPB1, GABPB1-IT1, SPPL2A, DMXL2, MAPK6, LEO1, ENSG00000259709, ARPP19, ATOSA, ENSG00000287500, RSL24D1, RAB27A, PIGB, PIGBOS1, CCPG1, PIERCE2, LINC03065,
AC025271.3, AC084781.1, MINDY2, MINDY2-DT, SLTM, BNIP2, ENSG00000259238, ICE2, RORA-AS1, VPS13C, ENSG00000259251, LACTB, RAB8B, CSNK1G1, PCLAF, ENSG00000259316, OAZ2, SPG21, DPP8, SLC24A1, INTS14, DIS3L, DIS3L-AS1, TIPIN, SMAD3,
C15orf61, IQCH-AS1, CALML4, ENSG00000245750, THSD4, CT62, PKM, HEXA, HEXA-AS1, ENSG00000260729, NPTN, UBL7, UBL7-DT, ARID3B, CLK3, CSK, COX5A, PPCDC, IMP3, AC105020.6, LOC101929408, UBE2Q2, TMEM266, ETFA, HMG20A,
PEAK1, CTSH, ST20-MTHFS, ENSG00000288604, ZFAND6, FAH, TLNRD1, MEX3B, EFL1, SAXO2, ZSCAN2, NMB, SEC11A, ZNF592, ISG20, MIR9-3HG, IDH2, SEMA4B, GDPGP1, CIB1, ENSG00000284626, NGRN, CRTC3, FES, UNC45A,
RCCD1, ENSG00000258384, VPS33B, VPS33B-DT, AC068831.6, ENSG00000284946, ENSG00000258665, ENSG00000272298, CHD2, MIR3175, ENSG00000259424, AC015660.5, LINS1, ASB7, LOC124903567, TM2D3, ENSG00000289028, TARS3, POLR3K, SNRNP25, DECR2, MCRIP2, FBXL16, UNKL, UNKL-AS1,
UQCC4, NTHL1, TSC2, ECI1, ENSG00000215154, LOC652276, PRSS27, IL32, AC108134.3, ZNF213-AS1, ZNF200, LINC00921, ENSG00000290183, ZNF263, DNASE1, LOC105371062, ENSG00000288935, PAM16, DNAJA3, MGRN1, ENSG00000285952, UBN1, GLYR1, USP7, PRM3,
LOC124900380, LITAF, TXNDC11, BFAR, RRN3, ENSG00000260735, NDE1, MARF1, MIR484, ENSG00000260430, VPS35L, ERI2, LYRM1, DCUN1D3, ENSG00000291073, METTL9, AC005632.3, SH2B1, AC133550.3, AC009093.4, ENSG00000198106, ENSG00000289029, LOC112694756, TBX6, YPEL3,
SMG1P5, CD2BP2, ENSG00000260219, TBC1D10B, ZNF48, DCTPP1, ITGAL, ZNF689, ENSG00000289491, ENSG00000288983, PRR14, ENSG00000280211, ZNF629, MIR762HG, MIR4519, STX4, BCKDK, ZNF843, LOC100421259, SHCBP1, VPS35, DNAJA2, DNAJA2-DT, LOC124900375, ENSG00000260031,
NKD1, NOD2, LINC02168, CHD9NB, CHD9, IRX3, AC026461.3, MT1E, MT1F, MT1G, MT1X, ENSG00000259827, NUP93, NUP93-DT, PSME3IP1, RSPRY1, ARL2BP, DOK4, LOC388282, CFAP20, ENSG00000260927, ENSG00000246898, ENSG00000260851, AC010542.4, TK2,
CKLF, CMTM3, PDP2, CBFB, NOL3, CTCF, LOC100505942, GFOD2, NUTF2, PSMB10, DPEP2, ENSG00000289618, PLA2G15, ATXN1L, IST1, PSMD7, PSMD7-DT, MLKL, ZNRF1, ZFP1, DYNLRB2, ENSG00000259867, GCSH, ENSG00000260643, ENSG00000284512,
GAN, ENSG00000289067, AC099524.1, MLYCD, OSGIN1, USP10, ZDHHC7, LINC02139, GSE1, COX4I1, EMC8, C16orf95, C16orf95-DT, MAP1LC3B, ENSG00000260498, CYBA, RNF166, ANKRD11, MC1R, DBNDD1, CRK, INPP5K, PITPNA-AS1, RILP, SMG6,
SRR, SGSM2, RAP1GAP2, HASPIN, UBE2G1, AC091153.4, ASGR2, DLG4, ELP5, CTDNEP1, SLC2A4, EIF5A, NEURL4, ENSG00000224647, TMEM102, ZBTB4, ENSG00000181222, TNFSF13, AC016876.3, CD68, SHBG, FXR2, SAT2, NAA38, CHD3,
CNTROB, VAMP2, TMEM107, ENSG00000266824, RANGRF, SLC25A35, USP43, AC118755.2, PIGL, TRPV2, AC093484.2, SNHG29, ENSG00000277108, PEMT, AC020558.1, RAI1, SMCR8, TOP3A, SHMT1, EVPLL, AKAP10, SPAG5, ENSG00000227543, PROCA1, TLCD1,
TRAF4, AC010761.5, PIPOX, NUFIP2, TAOK1, MIR4523, ABHD15, TP53I13, ENSG00000290082, SSH2, AC023389.1, NSRP1, AC104984.2, hsa-mir-423, MIR423, MIR3184, GOSR1, AC127024.2, AC138207.4, COPRS, ENSG00000265794, C17orf75, LIG3, PEX12, AP2B1,
PIGW, MYO19, MRM1, ACACA, TADA2A, SOCS7, EPOP, RNA5SP440, RPL23, SNORA21, FBXL20, AC005288.1, ORMDL3, PSMD3, LOC105371773, CCR7, JUP, DHX58, HSD17B1-AS1, COASY, PSMC3IP, AC067852.5, BECN1, PSME3, MIR6781,
PTGES3L-AARSD1, RUNDC1, PTGES3L, VAT1, BRCA1, NBR2, NBR1, ENSG00000267002, DHX8, WHSC1L2P, DUSP3, ATXN7L3, GPATCH8, CCDC43, ENSG00000279879, EFTUD2, DNAAF19, NMT1, DCAKD, ARHGAP27, ENSG00000291175, ENSG00000264070, CDC27, ENSG00000263293, EFCAB13,
NPEPPS, TBKBP1, SP2, ENSG00000264920, PNPO, ENSG00000234494, CALCOCO2, ENSG00000204584, PPP1R9B, RSAD1, NME1-NME2, NME1, NME2, AKAP1, MSI2, CUEDC1, VEZF1, AC015813.1, MKS1, LPO, LOC105371841, MTMR4, RAD51C, TEX14, IGBP1C,
GDPD1, USP32, BRIP1, MED13, ENSG00000289293, CYB561, DCAF7, ENSG00000288894, TACO1, CCDC47, DDX42, SMARCD2, ERN1, ENSG00000289957, SNORD104, SNHG25, SNORA50C, ENSG00000281311, PECAM1, POLG2, LRRC37A3, GNA13, C17orf58, ENSG00000227036, RPL38,
TTYH2, MGC16275, FDXR, ATP5PD, KCTD2, MRPS7, GGA3, MIF4GD, MIF4GD-DT, GRB2, ENSG00000265342, MYO15B, ERLN, GALK1, MRPL38, EXOC7, UBALD2, SPHK1, SNHG16, AC015802.4, LOC105274304, JMJD6, METTL23, SEC14L1, SEPTIN9,
TK1, AFMID, SCAT1, USP36, TIMP2, ENGASE, RNF213, CEP131, ENSG00000185168, ENSG00000279692, HGS, ARL16, ANAPC11, SLC16A3, CSNK1D, ENSG00000287737, NARF, NARF-AS2, FOXK2, QTGAL, ENSG00000176912, ENOSF1, YES1, MYL12B, MYL12-AS1,
LINC00667, PPP4R1, ENSG00000263627, ENSG00000266891, IMPA2, SEH1L, CEP192, ENSG00000266969, LDLRAD4, ROCK1, ESCO1, AC011731.1, RIOK3, TAF4B, ZNF397, ZSCAN30, ZNF271P, AC011815.1, INO80C, ENSG00000267140, ENSG00000289891, ATP5F1A, ARK2N, SMAD2, ACAA2,
SCARNA17, ENSG00000267322, ME2, MEX3C, MBD2, NARS1, NEDD4L, SEC11C, AC064801.1, ENSG00000266256, ZNF236, ZNF236-DT, TPGS1, BSG, ENSG00000267751, PTBP1, CFD, CNN2, CIRBP, NDUFS7, GAMT, UQCR11, ENSG00000267059, ATP8B3, ADAT3,
SCAMP4, AP3D1, PEAK3, AC005258.2, SGTA, ENSG00000288906, TLE6, TLE5, GNA15-DT, SMIM24, PIP5K1C, TJP3, APBA3, MRPL54, CREB3L3, SH3GL1, LRG1, ENSG00000267385, TIPE1, DPP9, ENSG00000290068, TICAM1, PLIN3, DUS3L, ALKBH7,
GTF2F1, ENSG00000214347, MIR6790, DENND1C, TRIP10, GPR108, ZNF557, MBD3L3, INSR, PNPLA6, STXBP2, ELAVL1, RAB11B, MIR4999, RAB11B-AS1, MYO1F, ZNF317, ZNF266, ENSG00000287275, FBXL12, UBL5, ICAM1, ATG4D, CDKN2D, QTRT1,
C19orf38, LDLR, KANK2, ENSG00000267174, RAB3D, CCDC159, SWSAP1, AC024575.1, ECSIT, ELOF1, ZNF700, ENSG00000267179, ZNF44, ZNF799, ENSG00000268744, ZNF443, ENSG00000268870, ENSG00000196826, ENSG00000230310, ZNF564, TNPO2, DNASE2, AC020934.2, GCDH, CALR,
YJU2B, C19orf53, AC008686.1, RFX1, AC022098.4, IL27RA, AC022098.2, PRKACA, ADGRL1-AS1, ENSG00000266913, PKN1, DNAJB1, MED26, ENSG00000141979, ANKLE1, MRPL34, BST2, BISPR, SLC27A1, FCHO1, JAK3, RPL18A, ARRDC2, RAB3A, PDE4C,
PGPEP1, LRRC25, FKBP8, REX1BD, ENSG00000213999, CCNE1, NUDT19, ENSG00000267475, LSM14A, ENSG00000289845, NFKBID, HCST, PSMD8, MAP4K1, ECH1, RINL, SARS2, PAK4, GMFG, ENSG00000290031, TIMM50, ZNF780A, AC005614.1, ENSG00000269749, PLD3,
C19orf47, SNRPA, ACTMAP, RAB4B, ENSG00000171570, HNRNPUL1, CCDC97, LOC105372401, TGFB1, AC011462.2, B3GNT8, DMAC2, RPS19, CD79A, DEDD2, ERF, ENSG00000268643, CIC, ENSG00000213904, ETHE1, ZNF576, IRGQ, SRRM5, ZNF221, ZNF230,
ZNF230-DT, ZNF235, ENSG00000236807, LOC124900431, ENSG00000267282, ZNF296, ERCC1, OPA3, EML2, EML2-AS1, ENSG00000279407, ARHGAP35, NPAS1, ZC3H4, MIR3190, MIR3191, LOC124904731, CCDC9, AC008532.1, C5AR2, ZNF114, ENSG00000268186, ODAD1, SPHK2, RPL18,
DBP, NUCB1, AC026803.2, PIH1D1, PRR12, BCL2L12, IRF3, PNKP, IL4I1, ATF5, NUP62, CTU1, ETFB, PPP2R1A, ZNF701, NLRP12, RPS9, AC245052.1, AC010327.8, AC010327.5, AC010327.7, KMT5C, AC020922.4, ZNF524, FIZ1,
ZNF865, U2AF2, ZNF787, ZNF552, ZNF584, ENSG00000232098, ZNF446, AC012313.7, SLC27A5, MZF1, RPL23AP79, RNASEH1, RNASEH1-DT, ENSG00000286905, RSAD2, RNF144A, GRASLND, ENSG00000236790, U91324.1, ENSG00000236008, ID2, YWHAQ, KLF11, ROCK2, TRIB2,
AC009486.2, TTC32, ENSG00000271991, MATN3, HS1BP3, SF3B6, FAM228B, NCOA1, DTNB, ASXL2, RAB10, HADHA, HADHB, GTF3C2, GTF3C2-AS2, ZNF512, ENSG00000259080, MRPL33, LOC100505774, PPP1CB, LCLAT1, SLC30A6, SLC30A6-DT, BIRC6, RASGRP3,
GALM, ENSG00000227028, ZFP36L2, LINC01126, EPAS1, RHOQ, ATP6V1E2, SOCS5, ENSG00000222005, TTC7A, EML6, RTN4, VRK2, AC068193.1, SANBR, XPO1, LOC107985767, ENSG00000289855, MDH1, WDPCP, ENSG00000226756, LINC02245, SPRED2, LOC105369167, PPP3R1,
PPP3R1-AS1, NFU1, AAK1, SNRNP27, MXD1, PCBP1-AS1, PCBP1, SNRPG, SFXN5, FBXO41, ALMS1, ENSG00000285068, DUSP11, TET3, AC073046.1, MTHFD2, WBP1, MRPL53, TTC31, CCDC142, MRPL19, SUCLG1, ENSG00000289076, AC062037.3, MAT2A,
PARTICL, USP39, IMMT, AC009309.1, KDM3A, CHMP3, RMND5A, MRPS5, ANKRD36C, TMEM127, CIAO1, ARID5A, COX5B, ACTR1B, INPP4A, MITD1, MRPL30, REV1, RNF149, MIR5696, IL1R1, IL18R1, SLC67A2, TMEM182, GCC2,
LIMS1, SH3RF3, ENSG00000259863, AC017002.6, ANAPC1, TMEM87B, AC093675.1, ZC3H8, ZC3H6, IL1RN, PSD4, LINC01191, RALB, LIMS2, SFT2D3, SMPD4BP, MZT2A, LINC03124, CCNT2, ENSG00000224043, DARS1, DARS1-AS1, LOC105373682, RBM43, STAM2,
AC079790.2, ARL6IP6, PRPF40A, NR4A2, UPP2, WDSUB1, RBMS1, MIR4785, TANK, ENSG00000224467, GCA, GALNT3, STK39, FASTKD1, PPIG, ENSG00000213160, DCAF17, METTL8, CDCA7, LINC01960, ATF2, MIR933, AC096649.1, ATP5MC3, NFE2L2,
AC079305.1, INPP1, MFSD6, NAB1, AC006460.2, AC005540.1, CAVIN2, ENSG00000233766, DNAH7, SF3B1, HSPD1, HSPE1, HSPE1-MOB4, SATB2, FTCDNL1, C2orf69, LOC101927687, TYW5, MAIP1, BZW1, BZW1-AS1, CFLAR, CASP8, STRADB, TRAK2,
BMPR2, CYP20A1, ENSG00000289294, ABI2, INO80D, ENSG00000227946, CREB1, METTL21A, CCNYL1, IDH1, BARD1, SNHG31, SMARCAL1, ENSG00000235042, RPL37A, RPL37A-DT, ENSG00000233143, TNS1, TMBIM1, PNKD, CTDSP1, USP37, CNOT9, NHEJ1, CNPPD1,
ENSG00000290093, AC068946.3, GMPPA, AC053503.5, SERPINE2, SP140L, ENSG00000279964, SP100, EFHD1, RAB17, RAB17-DT, UBE2F, ASB1, AC016999.1, GPR35, ENSG00000289556, NRSN2-AS1, NRSN2, RBCK1, FAM110A, SDCBP2, LOC100289473, PDYN-AS1, STK35, ZNF343,
ENSG00000256566, MRPS26, SIGLEC1, CDC25B, ENSG00000274949, PANK2, ENSG00000229539, PRNP, PCNA, CDS2, SHLD1, TMX4, ENSG00000229766, ENSG00000182621, MKKS, BTBD3, NXT1, ACSS1, GINS1, NANP, ZNF337-AS1, ZNF337, ENSG00000226465, TPX2, ENSG00000289492,
TTLL9, XKR7, CDK5RAP1, ENSG00000288878, E2F1, MYH7B, GSS, MMP24OS, SPAG4, CPNE1, RBM12, SCAND1, DHX35, ENSG00000261431, AL023803.3, ZHX3, DNTTIP1, WFDC3, PLTP, ELMO2, LOC100131496, CSE1L, CSE1L-DT, KRT18P4, UBE2V1,
CASS4, PPP1R3D, FAM217B, DIDO1, GID8, ENSG00000225978, HAR1B, ENSG00000274915, PTK6, STMN3, ARFRP1, ZGPAT, ENSG00000273154, UCKL1, C21orf91, ATP5PF, GABPA, URB1, ENSG00000256073, PAXBP1, EPCIP-AS1, IFNAR1, ENSG00000289238, TMEM50B, DNAJC28,
DONSON, ENSG00000237945, RCAN1, ENSG00000288711, RUNX1-AS1, SETD4, ENSG00000236677, CBR3-AS1, DOP1B, CLDN14-AS1, ENSG00000289221, HLCS, HLCS-AS1, DSCR9, VPS26C, AP001412.1, DYRK1A, AP001437.1, AP001437.2, ETS2, ENSG00000289445, MX2, WDR4, NDUFV3, PDXK,
RRP1, TRAPPC10, SLX9, LINC01547, PRMT2, BCL2L13, GNB1L, ENSG00000289960, TMEM191A, SNAP29, PI4KA, CRKL, THAP7, THAP7-AS1, UBE2L3, PPIL2, PPM1F, CHCHD10, Z93930.3, KREMEN1, AP1B1, ENSG00000290778, NF2, ZMAT5, UQCR10,
EIF4ENIF1, AL096701.4, FBXO7, Z82244.2, MB, Z95114.4, APOL4, MYH9, EIF3D, MPST, TST, LGALS2, GGA1, POLR2F-AS1, ENSG00000291015, NPTXR, APOBEC3B, APOBEC3C, ENSG00000284554, APOBEC3D, RPL3, SNORD43, MIEF1, TEF, TOB2,
ENSG00000289841, ACO2, PHF5A, CCDC134, SREBF2, TCF20, ENSG00000182057, POLDIP3, Z93241.1, RNU12, CYB5R3, PACSIN2, TTLL12, SCUBE1-AS1, SAMM50, KIAA0930, LOC124905134, ENSG00000235159, ENSG00000289044, BRD1, PIM3, ENSG00000288871, SCO2, SYCE3, SETMAR,
LOC124906209, EDEM1, AC026202.2, AC026202.3, THUMPD3, AC026191.1, TADA3, ARPC4, ARPC4-TTLL3, BRK1, ENSG00000272410, CHCHD4, TMEM43, XPC, LSM3, CCDC174, ANKRD28, AC090953.2, TBC1D5, LOC105376975, UBE2E1, ENSG00000223791, RPL15, NKIRAS1, NGLY1,
OXSM, CMC1, TGFBR2, STT3B, ENSG00000288926, CMTM6, CNOT10, UBP1, LRRFIP2, ENSG00000290046, GOLGA4, GOLGA4-AS1, VILL, ACAA1, EXOG, LOC105377035, EIF1B, ENTPD3-AS1, AC099541.1, CTNNB1, ULK4, SS18L2, SEC22C, ENSG00000289558, ZBTB47,
SNRK, TCAIM, AC104187.1, C3orf86P, CCDC12, NBEAL2, SETD2, ENSG00000227398, KIF9, KLHL18, SCAP, RPS27P30, NME6, ENSG00000289043, CCDC51, TMA7, SHISA5, SLC26A6, WDR6, USP4, GPX1, RHOA, TCTA, ENSG00000290318, APEH,
RNF123, MST1, IP6K1, UBA7, GNAI2, HYAL2, TMEM115, C3orf18, MAPKAPK3, MANF, ENSG00000288988, TEX264, LOC124906237, ABHD14B, ENSG00000272762, ACY1, RPL29, ALAS1, NEK4, TKT, ACTR8, SPATA12, APPL1, HESX1, SLMAP,
KCTD6, AC116036.2, THOC7, ATXN7, FOXP1, ENSG00000270562, GBE1, NSUN3, DHFR2, FILIP1L, NIT2, TOMM70, LNP1, TFG, RPL24, ENSG00000244119, CEP97, NFKBIZ, BBX, CIP2A, DZIP3, SLC35A5, ATG3, GTPBP8, AC074044.1,
ZBTB20, AC092468.1, B4GALT4, TIMMDC1, ENSG00000272662, NDUFB4, SEMA5B, TPRA1, RPN1, ENSG00000289351, HMCES, AC137695.3, DNAJC13, CDV3, NMNAT3, PXYLP1, ATP1B3, ATR, DIPK2A, PLSCR1, GYG1, SIAH2, ENSG00000289005, AADACP1, SLC33A1,
ENSG00000284952, LOC105374174, LINC00881, ENSG00000289409, CCNL1, AC092944.1, RSRC1, GFM1, MFSD1, AC080013.5, IQCJ-SCHIP1, C3orf80, IL12A-AS1, SMC4, GOLIM4, AC069243.1, PHC3, SKIL, PLD1, FNDC3B, NCEH1, AC108667.2, TBL1XR1, TTC14, TTC14-DT,
FXR1, DVL3, ABCF3, EIF4G1, FAM131A, POLR2H, IGF2BP2, ETV5, ENSG00000197099, EIF4A2, AC112907.3, LPP, IL1RAP, OPA1, EEF1A1P23, LINC02026, LINC02028, LOC102724877, ENSG00000289385, HES1, ENSG00000233058, LOC124909475, TNK2, ENSG00000260261, SDHAP1,
TFRC, RNF168, DLG1, DLG1-AS1, BDH1, RUBCN, FYTTD1, DRC9, RPL35A, ENSG00000226435, ENSG00000291192, ATP5ME, MYL5, MAEA, UVSSA, AC147067.1, SLBP, TACC3, TMEM129, NSD2, NELFA, RNF4, SH3BP2, NOP14, GRK4,
HTT, STX18, STX18-AS1, MRFAP1, MRFAP1L1, KIAA0232, TADA2B, CFAP184, GRPEL1, ACOX3, TRMT44, RNA5SP155, WDR1, ENSG00000289865, CPEB2, CPEB2-DT, FBXL5, NCAPG, DCAF16, PACRGL, PI4K2B, SMIM20, TBC1D19, KLHL5, UGDH,
UGDH-AS1, PDS5A, TEC, OCIAD1, SCFD2, ENSG00000287534, CEP135, PAICS, PPAT, UTP3, DCK, COX18, CXCL8, G3BP2, USO1, SDAD1, CCNI, ENSG00000289496, CNOT6L, ENSG00000289379, SEC31A, LIN54, COPS4, PLAC8, HELQ,
MRPS18C, ABRAXAS1, KLHL8, HSD17B11, PDLIM5, PPP3CA, NFKB1, AF213884.3, ENSG00000224207, MANBA, UBE2D3, CISD2, SLC9B1, CASP6, AP1AR, ENSG00000260526, TIFA, CAMK2D, ARLN, MAD2L1, ENSG00000250938, EXOSC9, CCNA2, SPRY1, ANKRD50,
PLK4, PGRMC2, SCLT1, C4orf33, NOCT, ELF2, ENSG00000288785, RAB33B, RAB33B-AS1, MGST2, ELMOD2, SMARCA5, TRIM2, ENSG00000288637, TMEM131L, TMEM144, ETFDH, C4orf46, TMA16, GALNT7-DT, WWC2, WWC2-AS2, CDKN2AIP, AC099343.2, IRF2,
ACSL1, AC084871.1, ENSG00000286256, CYP4V2, FLJ38576, ENSG00000225138, LINC02982, MRPL36, ICE1, ICE1-DT, NSUN2, SRD5A1, SUB1, TARS1, ENSG00000249572, AMACR, ENSG00000289791, NADK2, AC008964.1, TTC33, RIMOC1, FBXO4, AC008875.3, ENSG00000286656, ENSG00000289206,
PELO-AS1, SETD9, GPBP1, ENSG00000289152, PDE4D, PDE4D-AS1, DEPDC1B, ENSG00000287434, ENSG00000251682, KIF2A, ENSG00000288643, DIMT1, PPWD1, CENPK, TRIM23, TRAPPC13, SHLD3, PIK3R1, AK6, RAD17, TAF9, TNPO1, FOXD1, HEXB, ANKRD31

Transcription factor: RARA (retinoic acid receptor alpha)
